Organism: Rattus norvegicus
Source: Alliance of Genome Resources disease annotations
Evidence codes: IEA electronic annotation

Associated genes (1):
- Dsg2 (desmoglein 2): implicated via orthology, IEA based on DSG2 (Hsa)

Disease: dilated cardiomyopathy 1BB
A dilated cardiomyopathy that has material basis in mutation the DSG2 gene on chromosome 18q12.1.
Identifier: DOID:0110458
Synonyms: CMD1BB; familial isolated dilated cardiomyopathy
Parent terms: is a monogenic disease; is a dilated cardiomyopathy
